Organism: Bos taurus
Source: Gene Ontology annotations
Aspect: molecular function
Evidence codes: IBA biological aspect of ancestor; IEA electronic annotation

Genes annotated directly (2):
- PPP1CA (protein phosphatase 1 catalytic subunit alpha): enables, IEA
- EPCAM (epithelial cell adhesion molecule): enables, IBA

GO term: cadherin binding involved in cell-cell adhesion
Any cadherin binding that occurs as part of the process of cell-cell adhesion.
Identifier: GO:0098641
Parent terms: is a cadherin binding; is a cell-cell adhesion mediator activity
